# positive regulation of endocytosis

Organism: Aspergillus nidulans FGSC A4
Source: Gene Ontology annotations
Aspect: biological process
Evidence codes: IEA electronic annotation

Any process that activates or increases the frequency, rate or extent of endocytosis.

Genes annotated directly (1):
- hulA: involved in, IEA

Further genes annotated to more specific terms (1):
- bimG

Identifier: GO:0045807
Synonyms: up regulation of endocytosis; up-regulation of endocytosis; upregulation of endocytosis
Parent terms: is a regulation of endocytosis; is a positive regulation of transport; is a positive regulation of cellular component organization
Regulates: positively regulates endocytosis
Child terms with annotated genes: positive regulation of receptor-mediated endocytosis (2)
